GO term: succinate transmembrane transport
Species: Rattus norvegicus
Database: Gene Ontology annotations
Description: The process in which succinate is transported across a membrane.
Identifier: GO:0071422
Synonyms: succinate membrane transport; transmembrane succinate transport
Parent terms: is a succinate transport; is a carboxylic acid transmembrane transport
Aspect: biological process
Evidence codes: IBA biological aspect of ancestor; IDA direct assay; IEA electronic annotation; ISO sequence orthology; ISS sequence or structural similarity

Genes annotated directly (6):
- Slc13a2 (solute carrier family 13 member 2): involved in, IDA PMID:9694847; IBA; IEA; ISO
- Slc13a3 (solute carrier family 13 member 3): involved in, IDA (has target start location external side of plasma membrane; has target end location cytoplasmic side of plasma membrane) PMID:9920886; IBA; ISO
- Slc13a5 (solute carrier family 13 member 5): involved in, IEA
- Slc16a1 (solute carrier family 16 member 1): involved in, ISS; IEA; ISO
- Slc25a1 (solute carrier family 25 member 1): involved in, IEA
- Slc25a10 (solute carrier family 25 member 10): involved in, IBA
